# CG11398 (uncharacterized protein)

Organism: Drosophila melanogaster
Source: GTRD 18.06
Method: at least one ChIP-seq meta-cluster of the factor in the promoter, -1000 to +100 bp from the transcription start site

Bound genes (182):
Nelf-E, aralar1, snoRNA:Me28S-G3255a, RpS19a, CHMP2B, MFS10, snoRNA:Or-CD11b, CG12643, Fhos, Phyhd1, CG5335, fws, lncRNA:CR43126, bcd, RpL4, SLIRP2, tzn, CG12194, yps, CG7737, eEF1gamma, Rok, snRNA:U1:95Ca, RpLP0, mRpL23,
CG6966, msn, Ripalpha, snoRNA:U49:66Da, RpL34b, mtSSB, cpo, CG12929, me31B, CG2993, puc, lncRNA:CR33218, BCAS2, CG11309, RpS27, CG14965, Mkk4, CG14762, PTPMT1, snoRNA:Me28S-A774b, CG1635, sp3, snoRNA:Or-aca5, bves, lncRNA:CR31840,
InR, snoRNA:Psi28S-1175a, mRpS10, snoRNA:Me28S-G2173, asRNA:CR44512, sls, Polr2F, CG14100, Ip259, CG3698, mars, Lon, magu, mRpS23, l(1)G0320, eIF1, ph-p, snoRNA:Psi28S-2949, Stt3A, Z600, Hsp83, CG3437, Fbw5, Toll-7, mthl15,
CG7632, FoxK, Nup37, RpL32, CG10413, sgg, CG7841, Trp1, TRAM, lncRNA:CR45588, hpo, RpS16, snoRNA:Me28S-A982a, lncRNA:CR44810, CG15390, sgll, CG12316, px, Lk6, Mnat9, CG15120, PIG-F, dnc, RpS28b, CG43293,
lncRNA:CR45643, mir-9378, CBP, CG31789, RpL28, CG12935, RpS27A, snoRNA:Me28S-A1322, CG6785, snoRNA:Or-CD11c, FBgn0260441, eIF6, Nup154, CG13921, gro, CG5541, Hexo2, prage, snoRNA:Me28S-A774a, CG5973, RluA-1, Lamtor3, snoRNA:Or-CD11a, RpL9, lncRNA:CR42794,
chn, mir-4981, CG17896, asRNA:CR46005, Art3, Gprk2, fok, Uhg4, PNPase, Ccz1, mRpL41, RpL8, jp, snoRNA:U49:66Db, CG9992, Adck1, CG10165, RpL14, Boot, nebu, CG13501, CG9399, CG4294, Syx4, CenG1A,
CG3552, lncRNA:CR44619, Kah, eEF1alpha1, Tcs5, Ptpmeg2, fkh, CG5535, Rdh1, CG17778, CG7943, Adk2, D19B, RpS15Aa, CG8132, RpL24, CG15747, asRNA:CR45928, moody, CG7130, Hrd3, HmgZ, RpL23A, RpL31, RpL7,
CG8079, CG3609, CG9004, CG1792, Regnase-1, CG9147, tank
